# VENTX (VENT homeobox)

Organism: Homo sapiens
Source: ChEA3 tissue library, adipose
Content: genes co-expressed with the factor in samples of this tissue

Co-expressed genes (300):
Z97634.3, STOX2, BACH2, DNASE1, SUZ12P1, ETV6, HRK, RBM23, CDKAL1, CH17-64J14.4, WNT3, OAZ3, CHST5, CRPPA, RP11-325P15.1, PPP1R26P4, AC004158.1, MRPS21P1, MTATP6P2, THAP12P2, UBQLNL, SLC67A1-AS, CABP4, DCUN1D3, RP11-424C20.2,
XK, BRD3, PDGFA, AC006116.27, DCDC2, GDPD1, VSIG2, RP5-877J2.1, TBR1, METTL6, RP11-315D16.2, TMEM213, FSD1, SLC38A6, FAM86C2P, TRIM41, CTD-2265D6.2, ADH6, NMD3, AMER3, HAUS5, ACSL6, IL5RA, AC073055.2, HPSE,
CTSLP2, MTTP, RUNX3, ONECUT2, RP11-617J18.1, EPPK1, SYT14, OCLN, ASB15, ANKS1B, RP5-994D16.11, CYP1A2, GRM3, CACNG2, HEPACAM, PARD6G, SLC17A8, LA16C-431H6.6, FAM110B, PRLHR, LIPH, CTD-3088G3.8, STUM, CAMK2B, PAX1,
LLNLF-187D8.1, RP11-480O10.2, TMEM154, RP11-503N18.5, SLITRK5, TUBD1, MOGAT3, CCNI2, PCDHA5, PRRG3, RP11-350G24.2, PPARA, RAD54L2, SENP2, NAA80, GCNT4, SKIDA1, LRRC4C, CPEB1, RP11-334E6.2, XKR8, ZC3HAV1, METTL8, RAD52, SNAI3,
AL513523.1, AL513523.2, ZSCAN2, ZNF641, PCDHGB2, EYA1, PLCE1, RALYL, RP11-93O17.2, GABBR2, CDH7, KIAA1210, GRIN2A, KPNB1, RPS2P45, CD47, NPAS3, CELF4, H2BC26, RP11-473P24.2, TOX4, SLC3A1, RP11-229P13.2, TMPRSS3, EEF1A1P14,
CTD-2369P2.10, PCNX2, HMGN1P14, RIPPLY3, CEP41, UBIAD1, GINS4, ZNF570, SHOX, SENP5, RP11-628J14.1, TEX21P, KCNJ2, PIGR, ERCC4, RND2, FOXF2, OSBPL6, SPATA17, LRRC69, PAK3, GJD2, RPS3AP46, WDR36, ZNF578,
SLC43A2, MARVELD3, SRCIN1, HINFP, DLX6, AC000367.1, USP49, AHDC1, UBTFL9, ZNF100, DNMT3A, RAB21, CNKSR2, KXD1, PCSK6, DELEC1, RP4-569D19.5, ZNF286B, B3GNT7, PITX1, PRRT2, NPFFR1, GPR35, RPRD2, INAFM1,
PCDHB9, EFR3B, MPZL3, ANO5, EGLN3, FAM234B, ABCA13, CNR2, PDZD7, TNFRSF13C, RP11-488C13.1, ZNF778, COMMD4, ATP1B2, RAD51C, TFAP2C, SPATA4, SLC35F1, ZNF66, MAFF, ZNF527, CTC-281F24.3, ANK3, ZNF414, COA6,
APOBEC3D, PCDHB1, SYT12, MS4A10, CCDC180, NUDT6, AMFR, VDAC1P8, RP11-705C15.2, PXMP4, RIC3, ARID3A, DNAL4, GDPGP1, FAM110D, NRF1, PIGA, SRSF6, STX1B, ZNF70, SLC15A1, RP11-43P5.1, WDR31, AIPL1, AC091493.1,
RTEL1P1, BTBD7P1, GPR85, GAD2, U2AF1L4, HNF1B, EFCAB11, CPNE5, TBX5, CSMD1, ALG14, NCALD, BCDIN3D, PLEKHA1, ZNF284, LYSMD3, TRIM72, KSR2, SDC3, FAUP1, SYT5, AFMID, FGF18, CTD-2062F14.2, GPR22,
WDR76, KAT7, GNAZ, ACVR2A, MYOG, LNX2, PATZ1, PARD6B, ZNF688, ERVMER34-1, CSTF1, TIAL1, CDC42SE1, FANK1, NINL, STRIP2, PAX5, KAT8, APBA1, ZDHHC2, CELF5, RPGRIP1, RSRC1, CNGB1, KDM4A,
PLPPR2, P2RX4, AP000925.2, TNFSF13B, KCNMB1, CREG2, SETP5, PGBD4, YWHAQP5, TMEM144, ZNF268, SCLY, CCDC144CP, KICS2, RP11-38O23.4, GBP1P1, NABP1, KCNMB4, SHISA2, GPBAR1, KCNJ3, ELAVL3, SLC38A11, PIGX, LRRC37A
